# lymphoproliferative syndrome 2

Organism: Rattus norvegicus
Source: Rat Genome Database disease ontology annotations
Evidence codes: ISO sequence orthology

A lymphoproliferative syndrome characterized by autosomal recessive inheritance, persistent symptomatic Epstein-Barr virus-associated viremia, hypogammaglobulinemia, and impairment in specific antibody function and that has material basis in homozygous mutation in the CD27 gene on chromosome 12p13.

Genes annotated directly (2):
- Cd27 (CD27 molecule): ISO from OMIM; ISO from ClinVar PMID:16199547
- Xiap (X-linked inhibitor of apoptosis): ISO from ClinVar PMID:25741868

Identifier: DOID:0060708
Synonyms: CD27 deficiency; LPFS2
Parent terms: is a autosomal recessive disease; is a lymphoproliferative syndrome
